Set: envelope
Organism: Homo sapiens
Source: Harmonizome dataset GO Cellular Component Annotations 2015
Set type: cellular component
A multilayered structure surrounding all or part of a cell; encompasses one or more lipid bilayers, and may include a cell wall layer; also includes the space between layers. (Gene Ontology, GO_0031975)
Link: http://amigo.geneontology.org/amigo/term/GO:0031975

Genes (141):
- AAAS (aladin WD repeat nucleoporin)
- ABCB6 (ATP binding cassette subfamily B member 6 (LAN blood group))
- ABCB8 (ATP binding cassette subfamily B member 8)
- ABCF1 (ATP binding cassette subfamily F member 1)
- ABCF2 (ATP binding cassette subfamily F member 2)
- ADAP2 (ArfGAP with dual PH domains 2)
- AGPAT3 (1-acylglycerol-3-phosphate O-acyltransferase 3)
- AGPAT5 (1-acylglycerol-3-phosphate O-acyltransferase 5)
- AKAP6 (A-kinase anchoring protein 6)
- ALOX5 (arachidonate 5-lipoxygenase)
- ALOX5AP (arachidonate 5-lipoxygenase activating protein)
- ANXA11 (annexin A11)
- ANXA7 (annexin A7)
- APOE (apolipoprotein E)
- ATF6 (activating transcription factor 6)
- ATRAID (all-trans retinoic acid induced differentiation factor)
- BAX (BCL2 associated X, apoptosis regulator)
- BNIP1 (BCL2 interacting protein 1)
- BNIP2 (BCL2 interacting protein 2)
- BNIP3 (BCL2 interacting protein 3)
- BNIP3L (BCL2 interacting protein 3 like)
- CBX3 (chromobox 3)
- CBX5 (chromobox 5)
- CENPF (centromere protein F)
- CIDEA (cell death inducing DFFA like effector a)
- CLGN (calmegin)
- CLIC1 (CLIC family member 1)
- CNEP1R1 (CTD nuclear envelope phosphatase 1 regulatory subunit 1)
- CTDNEP1 (CTD nuclear envelope phosphatase 1)
- DHRS2 (dehydrogenase/reductase 2)
- DNASE1 (deoxyribonuclease 1)
- DST (dystonin)
- EMD (emerin)
- FAF1 (Fas associated factor 1)
- FANCL (FA complementation group L)
- GHDC (GH3 domain containing)
- GMCL1 (germ cell-less 1, spermatogenesis associated)
- GNAZ (G protein subunit alpha z)
- GPER1 (G protein-coupled estrogen receptor 1)
- HADHB (hydroxyacyl-CoA dehydrogenase trifunctional multienzyme complex subunit beta)
- HAX1 (HCLS1 associated protein X-1)
- HRNR (hornerin)
- HSD17B8 (hydroxysteroid 17-beta dehydrogenase 8)
- HTATIP2 (HIV-1 Tat interactive protein 2)
- IRAG2 (inositol 1,4,5-triphosphate receptor associated 2)
- KCNH2 (potassium voltage-gated channel subfamily H member 2)
- KCNJ11 (potassium inwardly rectifying channel subfamily J member 11)
- KPNB1 (karyopherin subunit beta 1)
- LBR (lamin B receptor)
- LMNA (lamin A/C)
- LMNB1 (lamin B1)
- LMNTD1 (lamin tail domain containing 1)
- LPIN1 (lipin 1)
- LRRC59 (leucine rich repeat containing 59)
- LTC4S (leukotriene C4 synthase)
- MAOB (monoamine oxidase B)
- MAPK3 (mitogen-activated protein kinase 3)
- MGST2 (microsomal glutathione S-transferase 2)
- MGST3 (microsomal glutathione S-transferase 3)
- MLIP (muscular LMNA interacting protein)
- MNS1 (meiosis specific nuclear structural 1)
- MTA1 (metastasis associated 1)
- MTMR6 (myotubularin related protein 6)
- MTMR8 (myotubularin related protein 8)
- MYOF (myoferlin)
- NDEL1 (nudE neurodevelopment protein 1 like 1)
- NELL1 (neural EGFL like 1)
- NPC1 (NPC intracellular cholesterol transporter 1)
- NRM (nurim)
- NSMF (NMDA receptor synaptonuclear signaling and neuronal migration factor)
- NUCB2 (nucleobindin 2)
- NUP107 (nucleoporin 107)
- NUP133 (nucleoporin 133)
- NUP155 (nucleoporin 155)
- NUP160 (nucleoporin 160)
- NUP188 (nucleoporin 188)
- NUP205 (nucleoporin 205)
- NUP210 (nucleoporin 210)
- NUP35 (nucleoporin 35)
- NUP37 (nucleoporin 37)
- NUP43 (nucleoporin 43)
- NUP54 (nucleoporin 54)
- NUP58 (nucleoporin 58)
- NUP62 (nucleoporin 62)
- NUP85 (nucleoporin 85)
- NUP93 (nucleoporin 93)
- NUP98 (nucleoporin 98 and 96 precursor)
- OIT3 (oncoprotein induced transcript 3)
- PAFAH1B1 (platelet activating factor acetylhydrolase 1b regulatory subunit 1)
- PARP1 (poly(ADP-ribose) polymerase 1)
- PARP16 (poly(ADP-ribose) polymerase family member 16)
- PLA2G4C (phospholipase A2 group IVC)
- PLPP7 (phospholipid phosphatase 7 (inactive))
- POLA1 (DNA polymerase alpha 1, catalytic subunit)
- POLR2M (RNA polymerase II subunit M)
- POM121 (POM121 transmembrane nucleoporin)
- PRKCZ (protein kinase C zeta)
- PTGER3 (prostaglandin E receptor 3)
- RAC2 (Rac family small GTPase 2)
- RAE1 (ribonucleic acid export 1)
- RANBP1 (RAN binding protein 1)
- RNF180 (ring finger protein 180)
- RNF43 (ring finger protein 43)
- ROGDI (rogdi atypical leucine zipper)
- RRM1 (ribonucleotide reductase catalytic subunit M1)
- RTCB (RNA 2',3'-cyclic phosphate and 5'-OH ligase)
- RTN4 (reticulon 4)
- S100A6 (S100 calcium binding protein A6)
- SCGB1A1 (secretoglobin family 1A member 1)
- SDHD (succinate dehydrogenase complex subunit D)
- SEC13 (SEC13 homolog, nuclear pore and COPII component)
- SEH1L (SEH1 like nucleoporin)
- SIGMAR1 (sigma receptor chaperone 1)
- SIRT1 (sirtuin 1)
- SLC2A9 (solute carrier family 2 member 9)
- SLC67A1 (solute carrier family 67 member 1)
- SP140 (SP140 nuclear body protein)
- SPAG4 (sperm associated antigen 4)
- SREBF1 (sterol regulatory element binding transcription factor 1)
- SUN1 (Sad1 and UNC84 domain containing 1)
- SUN2 (Sad1 and UNC84 domain containing 2)
- SUN3 (Sad1 and UNC84 domain containing 3)
- SUN5 (Sad1 and UNC84 domain containing 5)
- SYNE1 (spectrin repeat containing nuclear envelope protein 1)
- SYNE2 (spectrin repeat containing nuclear envelope protein 2)
- SYNE3 (spectrin repeat containing nuclear envelope family member 3)
- TERF2IP (TERF2 interacting protein)
- TMPO (thymopoietin)
- TNKS2 (tankyrase 2)
- TNMD (tenomodulin)
- TOR1A (torsin family 1 member A)
- TOR1B (torsin family 1 member B)
- TPR (translocated promoter region, nuclear basket protein)
- TREX1 (three prime repair exonuclease 1)
- TRPC7 (transient receptor potential cation channel subfamily C member 7)
- TYRO3 (TYRO3 protein tyrosine kinase)
- UACA (uveal autoantigen with coiled-coil domains and ankyrin repeats)
- UBXN4 (UBX domain protein 4)
- WDFY3 (WD repeat and FYVE domain containing 3)
- XPO1 (exportin 1)
- ZFTRAF1 (zinc finger TRAF-type and ring finger containing 1)
